Tyramine
Homo sapiens, Harmonizome dataset CTD Gene-Chemical Interactions

Link: http://ctdbase.org/detail.go?type=chem&acc=D014439
Set type: chemical
Association: gene-chemical associations by manual literature curation
Measurement: association by literature curation

Genes (8):
- SLC6A3 (solute carrier family 6 member 3)
- SLC6A2 (solute carrier family 6 member 2)
- GAST (gastrin)
- SLC6A4 (solute carrier family 6 member 4)
- MAOA (monoamine oxidase A)
- SULT1A3 (sulfotransferase family 1A member 3)
- CAT (catalase)
- TAAR1 (trace amine associated receptor 1)
